Disease: familial temporal lobe epilepsy 8
Species: Danio rerio
Database: Alliance of Genome Resources disease annotations
Description: A temporal lobe epilepsy characterized by autosomal dominant inheritance of complex partial seizures with occasional secondary generalization and that has material basis in heterozygous mutation in the GAL gene on chromosome 11q13.
Identifier: DOID:0060754
Synonyms: ETL8; GAL-related condition
Parent terms: is a autosomal dominant disease; is a temporal lobe epilepsy
Evidence codes: IEA electronic annotation

Associated genes (1):
- gal (galanin and GMAP prepropeptide): implicated via orthology, IEA based on GAL (Hsa)
